cerebral cortex development
Xenopus tropicalis, Gene Ontology annotations

The progression of the cerebral cortex over time from its initial formation until its mature state. The cerebral cortex is the outer layered region of the telencephalon.

Identifier: GO:0021987
Parent terms: is a animal gross anatomical part developmental process; part of pallium development
Aspect: biological process
Evidence codes: IBA biological aspect of ancestor

Genes annotated directly: involved in, IBA (4):
- btbd3 (BTB (POZ) domain containing 3)
- tacc1 (transforming, acidic coiled-coil containing protein 1)
- tacc2 (transforming, acidic coiled-coil containing protein 2)
- tacc3 (transforming acidic coiled-coil containing protein 3)
